articular cartilage development
Sus scrofa, Gene Ontology annotations

The process whose specific outcome is the progression of articular cartilage over time, from its formation to the mature structure.

Identifier: GO:0061975
Synonyms: articular cartilage of joint development
Parent terms: is a cartilage development
Aspect: biological process
Evidence codes: IBA biological aspect of ancestor

Genes annotated directly (1):
- EPYC (epiphycan): involved in, IBA
